Gene list: Hepatocyte:Fetal Liver
Species: Homo sapiens
Database: Enrichr library CellMarker Augmented 2021
Set type: marker genes of a cell type
Resource: http://biocc.hrbmu.edu.cn/CellMarker/

Genes (101):
- ADGRG6 (adhesion G protein-coupled receptor G6)
- AFP (alpha fetoprotein)
- AJUBA (ajuba LIM protein)
- AMOTL2 (angiomotin like 2)
- ARHGEF16 (Rho guanine nucleotide exchange factor 16)
- BAIAP2L1 (BAR/IMD domain containing adaptor protein 2 like 1)
- BCAM (basal cell adhesion molecule (Lutheran blood group))
- BCAR1 (BCAR1 scaffold protein, Cas family member)
- BMP4 (bone morphogenetic protein 4)
- C11orf52 (chromosome 11 open reading frame 52)
- CARD10 (caspase recruitment domain family member 10)
- CCND1 (cyclin D1)
- CD276 (CD276 molecule)
- CLDN1 (claudin 1)
- CTNND1 (catenin delta 1)
- CTTN (cortactin)
- DDAH1 (dimethylarginine dimethylaminohydrolase 1)
- DKK1 (dickkopf Wnt signaling pathway inhibitor 1)
- DSG2 (desmoglein 2)
- DSP (desmoplakin)
- EGFR (epidermal growth factor receptor)
- EPB41L4B (erythrocyte membrane protein band 4.1 like 4B)
- EPCAM (epithelial cell adhesion molecule)
- EPHA2 (EPH receptor A2)
- EPS8L2 (EPS8 signaling adaptor L2)
- ERBB2 (erb-b2 receptor tyrosine kinase 2)
- ERRFI1 (ERBB receptor feedback inhibitor 1)
- EVA1A (eva-1 homolog A, regulator of programmed cell death)
- FAM114A1 (family with sequence similarity 114 member A1)
- FAT1 (FAT atypical cadherin 1)
- FERMT1 (FERM domain containing kindlin 1)
- FKBP9 (FKBP prolyl isomerase 9)
- GATA6 (GATA binding protein 6)
- GNG12 (G protein subunit gamma 12)
- GPR39 (G protein-coupled receptor 39)
- GPX8 (glutathione peroxidase 8 (putative))
- GRB7 (growth factor receptor bound protein 7)
- ID1 (inhibitor of DNA binding 1)
- ITGA2 (integrin subunit alpha 2)
- KDELR3 (KDEL endoplasmic reticulum protein retention receptor 3)
- KIAA1217 (KIAA1217)
- KRT18 (keratin 18)
- KRT19 (keratin 19)
- KRT8 (keratin 8)
- LAMA5 (laminin subunit alpha 5)
- LAMB1 (laminin subunit beta 1)
- LAMB2 (laminin subunit beta 2)
- LAMC2 (laminin subunit gamma 2)
- LGR4 (leucine rich repeat containing G protein-coupled receptor 4)
- LRIG3 (leucine rich repeats and immunoglobulin like domains 3)
- LURAP1L (leucine rich adaptor protein 1 like)
- MAGI1 (membrane associated guanylate kinase, WW and PDZ domain containing 1)
- MAL2 (mal, T cell differentiation protein 2)
- MATN3 (matrilin 3)
- MET (MET proto-oncogene, receptor tyrosine kinase)
- MID1 (midline 1)
- MYO1B (myosin IB)
- NCKAP1 (NCK associated protein 1)
- NHSL3 (NHS like 3)
- NR2F2 (nuclear receptor subfamily 2 group F member 2)
- NTN4 (netrin 4)
- P4HA2 (prolyl 4-hydroxylase subunit alpha 2)
- PACSIN3 (protein kinase C and casein kinase substrate in neurons 3)
- PARVA (parvin alpha)
- PCSK9 (proprotein convertase subtilisin/kexin type 9)
- PERP (p53 apoptosis effector related to PMP22)
- PKP3 (plakophilin 3)
- PLOD2 (procollagen-lysine,2-oxoglutarate 5-dioxygenase 2)
- PLS3 (plastin 3)
- PPIC (peptidylprolyl isomerase C)
- PTPN21 (protein tyrosine phosphatase non-receptor type 21)
- PTPRF (protein tyrosine phosphatase receptor type F)
- PTPRK (protein tyrosine phosphatase receptor type K)
- RAI14 (retinoic acid induced 14)
- RHBDF1 (rhomboid 5 homolog 1)
- RHOD (ras homolog family member D)
- RIPK4 (receptor interacting serine/threonine kinase 4)
- RND3 (Rho family GTPase 3)
- RNF128 (ring finger protein 128)
- S100A16 (S100 calcium binding protein A16)
- SDC1 (syndecan 1)
- SDC4 (syndecan 4)
- SEMA3F (semaphorin 3F)
- SH2D4A (SH2 domain containing 4A)
- SH3BP4 (SH3 domain binding protein 4)
- SH3D19 (SH3 domain containing 19)
- SLC44A3 (solute carrier family 44 member 3)
- SNX7 (sorting nexin 7)
- SOX9 (SRY-box transcription factor 9)
- SPATS2L (spermatogenesis associated serine rich 2 like)
- TEAD1 (TEA domain transcription factor 1)
- TEAD3 (TEA domain transcription factor 3)
- TEAD4 (TEA domain transcription factor 4)
- TJP1 (tight junction protein 1)
- TM4SF1 (transmembrane 4 L six family member 1)
- TMEM54 (transmembrane protein 54)
- TOM1L1 (target of myb1 like 1 membrane trafficking protein)
- TRNP1 (TMF1 regulated nuclear protein 1)
- TSPAN6 (tetraspanin 6)
- WWTR1 (WW domain containing transcription regulator 1)
- YAP1 (Yes1 associated transcriptional regulator)
